# dengue disease

Organism: Saccharomyces cerevisiae S288C
Source: Alliance of Genome Resources disease annotations
Evidence codes: IEA electronic annotation

A viral infectious disease that results in infection, has material basis in Dengue virus (Orthoflavivirus denguei), which are transmitted by Aedes mosquito bite. The infection has symptom fever, has symptom severe headache, has symptom severe pain behind the eyes, has symptom joint pain, has symptom muscle and bone pain, has symptom rash, and has symptom mild bleeding.

Associated genes (1):
- BNA2 (dioxygenase BNA2): marker via orthology, IEA based on IDO1 (Hsa)

Identifier: DOID:12205
Synonyms: Break Bone Fever; Breakbone Fever; Classical Dengue; Classical Dengue Fever; classic dengue; dengue
Parent terms: is a Flavivirus Infections; is a Viral Hemorrhagic Fevers; is a Arbovirus Infections
